Organism: Mus musculus
Source: Gene Ontology annotations
Aspect: cellular component
Evidence codes: IEA electronic annotation; ISO sequence orthology

Genes annotated directly (2):
- Pln (phospholamban): part of, IEA; ISO
- Atp2a2 (ATPase, Ca++ transporting, cardiac muscle, slow twitch 2): part of, ISO

GO term: calcium ion-transporting ATPase complex
Protein complex that carries out the reaction: ATP + H2O + Ca2+(out) = ADP + phosphate + Ca2+(in).
Identifier: GO:0090534
Parent terms: is a cation-transporting ATPase complex
